gliogenesis (GO:0042063)
Danio rerio, FishEnrichr library GO Biological Process 2018

Set type: genes annotated to a Gene Ontology biological process

Genes (17):
- snx5 (sorting nexin 5)
- her2 (hairy-related 2)
- disc1 (DISC1 scaffold protein)
- gcm2 (GCM transcription factor 2)
- erbb3b (erb-b2 receptor tyrosine kinase 3b)
- dner (delta/notch like EGF repeat containing)
- her8a (hairy-related 8a)
- mib1 (MIB E3 ubiquitin protein ligase 1)
- dctn2 (dynactin subunit 2)
- plp1a (proteolipid protein 1a)
- cdh2 (cadherin 2, type 1, N-cadherin (neuronal))
- shhb (sonic hedgehog signaling molecule b)
- plp1b (proteolipid protein 1b)
- shha (sonic hedgehog signaling molecule a)
- nkx2
- sox10 (SRY-box transcription factor 10)
- cdkn1ca (cyclin dependent kinase inhibitor 1Ca)
